Organism: Homo sapiens
Source: Enrichr library Rare Diseases AutoRIF Gene Lists
Set type: genes associated with a disease
Resource: https://amp.pharm.mssm.edu/geneshot/

Genes (153):
ABO, AFM, AKT1, APOE, APP, ARC, ATF6, ATP13A2, BAD, BAX, BCL2, BID, BNIP3, BNIP3L, BTF3, BTG2, C19orf12, C2, CA1, CA2, CA3, CASP3, CASP6, CASP8, CASP9,
CAST, CAV2, CBS, CCK, CCN1, CD36, CD4, CD68, CERS2, CERS6, CHAT, CHRNA7, CISD2, CIT, CLC, CLCN3, CLCN7, CLN3, CLN5, CLN6, CLN8, CNTF, COIL, COL11A2, COMT,
CRB1, CSTB, CTNS, CTSD, CTSF, DAP, DDIT3, DERL1, DNAJC5, DNMT1, EPM2A, ERG, ERG28, F2, FA2H, FGG, FOS, FTL, GABARAPL2, GAL, GALE, GAMT, GEM, GFAP, GGA3,
GM2A, GPI, GRN, GRP, HES5, HEXA, HEXB, HP, HRAS, IGF2R, IGFBP3, IL1RN, IL4R, INS, KCTD7, LACRT, LAMP1, LAMP2, M6PR, MAL, MAP2, MECP2, MFSD8, MITF, NPC1,
NPS, NR2E3, NR4A1, NRL, NUCLEOLIN, PAPPA, PARP1, PDE6B, PEMT, PLA2G2A, PLA2G2C, PLA2G6, PLTP, POLE, POLG, POMC, POU4F1, PPT1, PPT2, PRKN, PRPH, RD3, REN, RHO, RPE,
SCARB2, SCP2, SCT, SEL1L, SETX, SLC1A3, SMPD1, SOCS3, SPG11, SPG7, SPN, SRI, STX8, SV2A, TERT, TNF, TOX, TPP1, TRAF2, TRPM1, TUB, TYR, UQCRC2, VAPA, VIM,
VIT, WFS1, ZFYVE26

Set: Ceroid lipofuscinosis neuronal 3
